Organism: Mus musculus
Source: TransmiR v3, ChIP-seq

Level 1: binding at a predicted promoter (7):
- mmu-mir-101c
- mmu-mir-12180
- mmu-mir-6236
- mmu-mir-6909
- mmu-mir-7065
- mmu-mir-7658
- mmu-mir-8105

Level 2: binding at a promoter supported by high-throughput data (3):
mmu-mir-1930, mmu-mir-3104, mmu-mir-5128

Transcription factor: Lrrfip1 (leucine rich repeat (in FLII) interacting protein 1)
